Organism: Homo sapiens
Source: Probes & Drugs

Targets (6):
- ABL1 (ABL proto-oncogene 1, non-receptor tyrosine kinase): biochemical pActivity 7.89
- KIT (KIT proto-oncogene, receptor tyrosine kinase): biochemical pActivity 6.12
- MAPK14 (mitogen-activated protein kinase 14): biochemical pActivity 6.65
- PDGFRA (platelet derived growth factor receptor alpha): biochemical pActivity 6.69
- PDGFRB (platelet derived growth factor receptor beta): biochemical pActivity 6.69
- SRC (SRC proto-oncogene, non-receptor tyrosine kinase): biochemical pActivity 6.47

Compound: PD081390
